Pancytopenia due to IKZF1 mutations ORPHA:317473
Homo sapiens, Enrichr library Orphanet Augmented 2021

Set type: genes associated with a disease
Resource: http://www.orphadata.org/

Genes (101):
- AOAH (acyloxyacyl hydrolase)
- PLCB2 (phospholipase C beta 2)
- DOCK8 (dedicator of cytokinesis 8)
- CYTH4 (cytohesin 4)
- PRKCB (protein kinase C beta)
- CD84 (CD84 molecule)
- GPR174 (G protein-coupled receptor 174)
- PIK3R5 (phosphoinositide-3-kinase regulatory subunit 5)
- CD48 (CD48 molecule)
- TRAF3IP3 (TRAF3 interacting protein 3)
- IRAG2 (inositol 1,4,5-triphosphate receptor associated 2)
- ACAP1 (ArfGAP with coiled-coil, ankyrin repeat and PH domains 1)
- IRF8 (interferon regulatory factor 8)
- PTPN7 (protein tyrosine phosphatase non-receptor type 7)
- GIMAP5 (GTPase, IMAP family member 5)
- ARHGAP15 (Rho GTPase activating protein 15)
- SAMSN1 (SAM domain, SH3 domain and nuclear localization signals 1)
- JAML (junction adhesion molecule like)
- FGR (FGR proto-oncogene, Src family tyrosine kinase)
- EVI2B (ecotropic viral integration site 2B)
- ARHGAP30 (Rho GTPase activating protein 30)
- VAV1 (vav guanine nucleotide exchange factor 1)
- LAIR1 (leukocyte associated immunoglobulin like receptor 1)
- FYB1 (FYN binding protein 1)
- IL10RA (interleukin 10 receptor subunit alpha)
- RASSF5 (Ras association domain family member 5)
- SELPLG (selectin P ligand)
- CD3E (CD3 epsilon subunit of T-cell receptor complex)
- CD300A (CD300a molecule)
- STAP1 (signal transducing adaptor family member 1)
- DPEP2 (dipeptidase 2)
- HCLS1 (hematopoietic cell-specific Lyn substrate 1)
- GIMAP6 (GTPase, IMAP family member 6)
- RCSD1 (RCSD domain containing 1)
- P2RY8 (P2Y receptor family member 8)
- SASH3 (SAM and SH3 domain containing 3)
- WAS (WASP actin nucleation promoting factor)
- GMFG (glia maturation factor gamma)
- NCKAP1L (NCK associated protein 1 like)
- TMC8 (transmembrane channel like 8)
- SLAMF1 (signaling lymphocytic activation molecule family member 1)
- IKZF1 (IKAROS family zinc finger 1)
- CXorf65 (chromosome X open reading frame 65)
- FERMT3 (FERM domain containing kindlin 3)
- CORO1A (coronin 1A)
- SPI1 (Spi-1 proto-oncogene)
- ITGB2 (integrin subunit beta 2)
- MYO1F (myosin IF)
- IL16 (interleukin 16)
- SPN (sialophorin)
- PTPRC (protein tyrosine phosphatase receptor type C)
- ARHGAP25 (Rho GTPase activating protein 25)
- IL2RG (interleukin 2 receptor subunit gamma)
- CEACAM21 (CEA cell adhesion molecule 21)
- DOCK2 (dedicator of cytokinesis 2)
- LCP2 (lymphocyte cytosolic protein 2)
- RHOH (ras homolog family member H)
- NCF1 (neutrophil cytosolic factor 1)
- NCF1B (neutrophil cytosolic factor 1B (pseudogene))
- PIK3CG (phosphatidylinositol-4,5-bisphosphate 3-kinase catalytic subunit gamma)
- NCF4 (neutrophil cytosolic factor 4)
- HCST (hematopoietic cell signal transducer)
- LAPTM5 (lysosomal protein transmembrane 5)
- MYO1G (myosin IG)
- TASL (TLR adaptor interacting with endolysosomal SLC15A4)
- CD69 (CD69 molecule)
- C16orf54 (chromosome 16 open reading frame 54)
- C11orf21 (chromosome 11 open reading frame 21)
- BTK (Bruton tyrosine kinase)
- CD53 (CD53 molecule)
- KLHL6 (kelch like family member 6)
- CYTIP (cytohesin 1 interacting protein)
- CD52 (CD52 molecule)
- ITGAL (integrin subunit alpha L)
- TIPE2 (TNF alpha induced protein 8 like 2)
- PARVG (parvin gamma)
- GPR65 (G protein-coupled receptor 65)
- SLA (Src like adaptor)
- NKG7 (natural killer cell granule protein 7)
- LCP1 (lymphocyte cytosolic protein 1)
- TAGAP (T cell activation RhoGTPase activating protein)
- GPR183 (G protein-coupled receptor 183)
- AIF1 (allograft inflammatory factor 1)
- P2RY10 (P2Y receptor family member 10)
- PSTPIP1 (proline-serine-threonine phosphatase interacting protein 1)
- SNX20 (sorting nexin 20)
- ARHGAP9 (Rho GTPase activating protein 9)
- CD244 (CD244 molecule)
- APBB1IP (amyloid beta precursor protein binding family B member 1 interacting protein)
- INPP5D (inositol polyphosphate-5-phosphatase D)
- DOK2 (docking protein 2)
- RNASE6 (ribonuclease A family member 6)
- CD37 (CD37 molecule)
- BIN2 (bridging integrator 2)
- TBC1D10C (TBC1 domain family member 10C)
- RASAL3 (RAS protein activator like 3)
- LY86 (lymphocyte antigen 86)
- SLAMF6 (SLAM family member 6)
- PLEK (pleckstrin)
- ALOX5AP (arachidonate 5-lipoxygenase activating protein)
- MAP4K1 (mitogen-activated protein kinase kinase kinase kinase 1)
